# A431 Nuclear N3 30609389

Organism: Homo sapiens
Source: Enrichr library SubCell BarCode
Set type: proteins located in a subcellular compartment
Resource: http://www.subcellbarcode.org/

Genes (349):
AAAS, AATF, ADAR, AHCTF1, APOBEC3B, ARHGEF39, ASH1L, ATAD2, ATAD2B, ATAD5, ATF3, ATP5MG, BAZ1A, BAZ1B, BAZ2A, BAZ2B, BCL2L12, BCORL1, BMS1, BOK, BRD1, BRIX1, BRWD1, BRWD3, BUD31,
CBX8, CCBE1, CCDC86, CDC14B, CDC40, CDC50B, CDCA7, CDCA8, CEBPZ, CENPB, CENPC, CENPI, CENPL, CENPN, CENPO, CENPP, CENPT, CENPV, CENPW, CGAS, CHCHD1, CHD1, CHD2, CLK4, CMTM8,
COL14A1, COQ10B, COX5A, CRLS1, CTDSP1, CTDSPL2, CYB5R1, DCAF13, DDX10, DDX18, DDX21, DDX27, DDX31, DDX47, DDX50, DDX51, DDX52, DDX54, DDX56, DERL1, DHX33, DHX37, DIMT1, DNTTIP2, DOLPP1,
DPYSL5, EBNA1BP2, EIF1AX, ELAVL1, EPHX4, ESF1, FAM32A, FBLL1, FBXL6, FBXO27, FCF1, FITM2, FSAF1, FTSJ3, FYTTD1, GAR1, GLE1, GMCL1, GNA12, GNG4, GNL2, GNL3, GTPBP4, H1-0, H1-2,
H1-3, H1-4, H1-5, H3-4, H3-7, HABP4, HACD4, HEATR1, HEMK1, HNRNPA1, HNRNPA1L2, HNRNPA2B1, HNRNPA3, HNRNPC, HNRNPCL1, HNRNPDL, HNRNPH3, HNRNPL, HNRNPR, HNRNPUL2, HOXC11, ICMT, IKZF5, IMP3, IMP4,
INTS5, ISG20L2, ITGB3BP, KAT6A, KIF26A, KMT2A, KMT5B, KMT5C, KRR1, LAS1L, LCOR, LEMD3, LETMD1, LPGAT1, MACROH2A1, MACROH2A2, MAK16, MATR3, MBD1, MECP2, MEST, MIS18BP1, MKI67, MKRN3, MPC2,
MPHOSPH10, MPV17, MRPL10, MRPL23, MRPL51, MRPL57, MRPS18C, MRPS6, MT-ND5, MT-ND6, MTERF2, MTF2, MTFP1, MXD3, MYBBP1A, NAT10, NDUFA11, NDUFA9, NEURL1B, NGDN, NIFK, NINJ1, NKRF, NOC2L, NOC3L,
NOC4L, NOL10, NOL11, NOL6, NOL8, NOL9, NOP2, NOP9, NOVA2, NRM, NSA2, NUP155, NUP188, NUP205, NUP210, NUP42, NUP85, NXF1, ORC1, OSTC, PAK1IP1, PBRM1, PDCD11, PELP1, PES1,
PEX11A, PHF14, PHF2, PHIP, PIGH, PINX1, PLD6, PNN, PNO1, POM121, POMT1, PRPF38A, PUM3, PWP2, PWWP2A, RAI1, RALY, RBM19, RBM28, RBM34, RBM45, RBMXL1, RCL1, REXO4, RGS7,
RHOBTB3, RNPC3, RNPS1, RPF1, RPF2, RPL38, RPL7L1, RPS26, RPUSD3, RRP1, RRP12, RRP15, RRP1B, RRP36, RRP7A, RRP8, RRP9, RRS1, RSL1D1, S100A14, SAFB, SAFB2, SAP18, SCAF1, SEC61A1,
SENP3, SGO1, SIGMAR1, SIRT7, SIX1, SLC25A11, SLC25A20, SLC25A26, SLC35D2, SLC6A6, SLC75A1, SLC7A11, SLF1, SLTM, SMPD4, SNRNP35, SNRNP40, SNU13, SPEN, SPIN4, SPRY2, SRBD1, SRSF9, SSRP1, STRBP,
SUGP2, SUN1, SUN2, SUPT16H, SURF6, SUV39H1, SUV39H2, SYNE2, SYNE3, TBL3, TCTN3, TEFM, TENT4B, TEX10, TFAP2A, TFAP2C, TIGD2, TIMP3, TMBIM6, TMEM109, TMEM138, TMEM201, TMEM208, TMEM39A, TOP1,
TOP2A, TOP2B, TOR1A, TOR1AIP1, TTF1, UBN1, UBTF, ULBP2, URB1, URB2, USP36, USP42, UTP11, UTP14A, UTP15, UTP18, UTP20, UTP3, UTP4, UTP6, WDR12, WDR18, WDR3, WDR36, WDR43,
WDR46, WDR74, WDR75, XPC, XXYLT1, YTHDC1, ZBTB38, ZCCHC10, ZCCHC7, ZCCHC9, ZFP62, ZFR, ZFX, ZMYND11, ZNF174, ZNF280C, ZNF292, ZNF326, ZNF512, ZNF512B, ZNF518A, ZNF518B, ZNF70, ZNF800
